Gene list: abnormal platelet serotonin level
Species: Mus musculus (genes given as human orthologs)
Database: Harmonizome dataset MPO Gene-Phenotype Associations
Description: anomaly in the amount in platelets of serotonin, a biochemical messenger and regulator, found in the CNS, gastrointestinal tract, and produced by platelets that mediates neurotransmission, gastrointestinal motility, hemostasis, and cardiovascular integrity (Mammalian Phenotype Ontology, MP_0004723)
Link: http://www.informatics.jax.org/searches/Phat.cgi?id=MP:0004723
Set type: phenotype
Association: gene-phenotype associations from phenotyping studies of knockout mice
Measurement: association by various assays depending on phenotype

Genes (15):
- AP3B1 (adaptor related protein complex 3 subunit beta 1)
- AP3D1 (adaptor related protein complex 3 subunit delta 1)
- BLOC1S4 (biogenesis of lysosomal organelles complex 1 subunit 4)
- BLOC1S5 (biogenesis of lysosomal organelles complex 1 subunit 5)
- BLOC1S6 (biogenesis of lysosomal organelles complex 1 subunit 6)
- DTNBP1 (dystrobrevin binding protein 1)
- HPS1 (HPS1 biogenesis of lysosomal organelles complex 3 subunit 1)
- HPS3 (HPS3 biogenesis of lysosomal organelles complex 2 subunit 1)
- HPS4 (HPS4 biogenesis of lysosomal organelles complex 3 subunit 2)
- HPS5 (HPS5 biogenesis of lysosomal organelles complex 2 subunit 2)
- LYST (lysosomal trafficking regulator)
- RAB27A (RAB27A, member RAS oncogene family)
- RAB27B (RAB27B, member RAS oncogene family)
- SLC35D3 (solute carrier family 35 member D3)
- SLC7A11 (solute carrier family 7 member 11)
